# phospholipid transport

Organism: Xenopus tropicalis
Source: Gene Ontology annotations
Aspect: biological process
Evidence codes: IBA biological aspect of ancestor; IEA electronic annotation; ISS sequence or structural similarity

The directed movement of phospholipids into, out of or within a cell, or between cells, by means of some agent such as a transporter or pore. Phospholipids are any lipids containing phosphoric acid as a mono- or diester.

Genes annotated directly (1):
- triap1 (TP53 regulated inhibitor of apoptosis 1): acts upstream of or within, ISS

Genes annotated directly: acts upstream of or within, IEA (22):
- atp10a (ATPase, class V, type 10A)
- atp10b (ATPase, class V, type 10B)
- atp10d (ATPase, class V, type 10D)
- atp11a (ATPase, class VI, type 11A)
- atp11b (ATPase, class VI, type 11B)
- atp11c (ATPase, class VI, type 11C)
- atp8a1 (ATPase, aminophospholipid transporter (APLT), class I, type 8A, member 1)
- atp8a2 (ATPase, aminophospholipid transporter, class I, type 8A, member 2)
- atp8b1 (ATPase phospholipid transporting 8B1)
- atp8b3 (ATPase, aminophospholipid transporter, class I, type 8B, member 3)
- atp8b4 (ATPase, class I, type 8B, member 4)
- atp9a (ATPase, class II, type 9A)
- atp9b (ATPase, class II, type 9B)
- LOC100493137 (cytoplasmic phosphatidylinositol transfer protein 1)
- pitpna (phosphatidylinositol transfer protein alpha)
- pitpnb (phosphatidylinositol transfer protein beta)
- pitpnb.2 (phosphatidylinositol transfer protein beta)
- pitpnc1 (phosphatidylinositol transfer protein, cytoplasmic 1)
- pitpnc1l (phosphatidylinositol transfer protein cytoplasmic 1 like)
- pitpnm2 (phosphatidylinositol transfer protein membrane associated 2)
- pitpnm3 (PITPNM family member 3)
- XB994119 (provisional ortholog of ATPase phospholipid transporting 8B2)

Genes annotated directly: involved in, IBA (6):
pltp, prelid1, prelid2, prelid3a, prelid3b, tnfaip8l3

Further genes annotated to more specific terms (34):
- abca1 (ATP binding cassette subfamily A member 1)
- ano3 (anoctamin 3)
- ano4 (anoctamin 4)
- ano5 (anoctamin 5)
- ano6 (anoctamin 6)
- ano7 (anoctamin 7)
- ano9 (anoctamin 9)
- apoa1 (apolipoprotein A-I)
- apoa4 (apolipoprotein A4)
- apoa5 (apolipoprotein A5)
- apoe (apolipoprotein E)
- cptp (ceramide-1-phosphate transfer protein)
- LOC100489081 (phospholipid scramblase 2)
- LOC100490855 (anoctamin-9)
- LOC100497953 (uncharacterized LOC100497953)
- LOC101731311 (phospholipid scramblase 1-like)
- LOC101732476 (anoctamin-9)
- LOC101732542 (anoctamin-9-like)
- LOC116409852 (phospholipid scramblase 1-like)
- mfsd2a (major facilitator superfamily domain containing 2A)
- mfsd2b (major facilitator superfamily domain-containing protein 2b)
- plscr1 (phospholipid scramblase 1)
- plscr2 (phospholipid scramblase 2)
- plscr3 (phospholipid scramblase 3)
- plscr4 (phospholipid scramblase 4)
- plscr5 (phospholipid scramblase family member 5)
- slc66a2 (solute carrier family 66 member 2, gene 1)
- slc66a2.2 (solute carrier family 66 member 2, gene 2)
- tmem30a (transmembrane protein 30A)
- tmem30b (transmembrane protein 30B)
- xkr4 (XK related 4)
- xkr6 (X-linked Kx blood group related 6)
- xkr7 (X-linked Kx blood group related 7)
- xkr8 (X-linked Kx blood group related 8)

Identifier: GO:0015914
Parent terms: is a lipid transport; is a organophosphate ester transport
Child terms with annotated genes: phospholipid efflux (5); phospholipid translocation (41); lysophospholipid transport (2); ceramide 1-phosphate transport (1)
